Organism: Homo sapiens
Source: GTRD 20.06 (part 12 of 17)
Method: at least one ChIP-seq meta-cluster of the factor in the promoter, -1000 to +100 bp from the transcription start site

Bound genes, continued:
LINC02626, LINC02633, LINC02639, LINC02641, LINC02642, LINC02643, LINC02644, LINC02652, LINC02654, LINC02658, LINC02661, LINC02662, LINC02665, LINC02669, LINC02671, LINC02673, LINC02674, LINC02676, LINC02679, LINC02682, LINC02684, LINC02685, LINC02693, LINC02702, LINC02706,
LINC02709, LINC02710, LINC02714, LINC02715, LINC02716, LINC02721, LINC02722, LINC02724, LINC02725, LINC02727, LINC02728, LINC02729, LINC02730, LINC02731, LINC02733, LINC02734, LINC02735, LINC02737, LINC02739, LINC02741, LINC02742, LINC02744, LINC02746, LINC02747, LINC02749,
LINC02751, LINC02752, LINC02753, LINC02754, LINC02755, LINC02756, LINC02757, LINC02760, LINC02761, LINC02762, LINC02763, LINC02764, LINC02766, LINC02772, LINC02774, LINC02777, LINC02784, LINC02789, LINC02790, LINC02791, LINC02798, LINC02803, LINC02804, LINC02815, LINC02817,
LINC02818, LINC02823, LINC02824, LINC02828, LINC02831, LINC02833, LINC02837, LINC02840, LINC02841, LINC02843, LINC02844, LINC02845, LINC02846, LINC02848, LINC02850, LINC02851, LINC02855, LINC02860, LINC02862, LINC02863, LINC02864, LINC02868, LINC02870, LINC02872, LINC02873,
LINC02875, LINC02877, LINC02880, LINC02882, LINC02884, LINC02889, LINC02891, LINC02893, LINC02898, LINC02899, LINC02900, LINC02901, LINC02903, LINC02906, LINC02907, LINC02908, LINC02909, LINC02912, LINC02915, LINC02920, LINC02925, LINC02930, LINC02931, LINC02932, LINC02936,
LINC02941, LINC02944, LINC02945, LINC02949, LINC02950, LINC02951, LINC02953, LINC02954, LINC02955, LINC02958, LINC02961, LINC02963, LINC02965, LINC02971, LINC02980, LINC02981, LINC02982, LINC02983, LINC02984, LINC02985, LINC02987, LINC02990, LINC02991, LINC02995, LINC02997,
LINC03002, LINC03007, LINC03008, LINC03009, LINC03011, LINC03012, LINC03013, LINC03014, LINC03015, LINC03016, LINC03017, LINC03018, LINC03019, LINC03020, LINC03021, LINC03025, LINC03033, LINC03034, LINC03036, LINC03040, LINC03041, LINC03042, LINC03043, LINC03046, LINC03048,
LINC03050, LINC03051, LINC03052, LINC03053, LINC03057, LINC03062, LINC03063, LINC03064, LINC03065, LINC03078, LINC03082, LINC03084, LINC03095, LINC03098, LINC03099, LINC03100, LINC03103, LINC03106, LINC03107, LINC03110, LINC03121, LINC03122, LINC03123, LINC03125, LINC03126,
LINC03129, LINC03133, LINC03135, LINC03140, LINC03143, LINC03146, LINC03152, LINC03199, LINC03209, LINC03210, LINC03223, LINC03227, LINC03234, LINC03235, LINGO1, LINGO1-AS1, LINGO1-AS3, LINGO2, LINS1, LIPA, LIPC, LIPC-AS1, LIPE, LIPG, LIPH,
LIPI, LIPM, LIPN, LIPT1, LIPT2, LIPT2-AS1, LITAF, LITAFD, LITATS1, LIX1, LIX1L, LIX1L-AS1, LKAAEAR1, LL0XNC01-250H12.3, LLGL1, LLGL2, LLPH, LLPH-DT, LMAN1, LMAN1L, LMAN2, LMAN2L, LMBR1, LMBR1L, LMBRD1,
LMBRD2, LMCD1, LMF1, LMF1-AS1, LMF2, LMLN, LMNA, LMNB1, LMNB1-DT, LMNB2, LMNTD1, LMNTD2, LMNTD2-AS1, LMO1, LMO2, LMO3, LMO4, LMO7, LMO7-AS1, LMOD1, LMOD2, LMOD3, LMTK1, LMTK2, LMTK3,
LMX1A, LMX1B, LMX1B-DT, LNC-LBCS, LNC-RHL1, LNCARSR, LNCATV, LNCBRM, LNCHR1, LNCMB1, LNCMB2, LNCOC1, LNCOG, LNCPOIR, LNCPRESS1, LNCSRLR, LNCTAM34A, LNP1, LNPEP, LNPK, LNX1, LNX1-AS1, LNX1-AS2, LNX2, LOC100128052,
LOC100128079, LOC100128093, LOC100128293, LOC100128362, LOC100128373, LOC100128548, LOC100128601, LOC100128610, LOC100128674, LOC100128770, LOC100128833, LOC100128906, LOC100128993, LOC100129135, LOC100129276, LOC100129344, LOC100129367, LOC100129422, LOC100129434, LOC100129554, LOC100129573, LOC100129589, LOC100129607, LOC100129734, LOC100129774,
LOC100129844, LOC100129847, LOC100130018, LOC100130121, LOC100130268, LOC100130331, LOC100130357, LOC100130548, LOC100130587, LOC100130602, LOC100130612, LOC100130620, LOC100130801, LOC100130881, LOC100131041, LOC100131425, LOC100131441, LOC100131465, LOC100131496, LOC100131785, LOC100132280, LOC100132524, LOC100132659, LOC100132669, LOC100132857,
LOC100132977, LOC100133029, LOC100133102, LOC100133225, LOC100133252, LOC100271832, LOC100286946, LOC100286962, LOC100286997, LOC100287148, LOC100287243, LOC100287290, LOC100287498, LOC100287792, LOC100287808, LOC100287856, LOC100288001, LOC100288073, LOC100288097, LOC100288123, LOC100288172, LOC100288233, LOC100288416, LOC100288590, LOC100288637,
LOC100288683, LOC100288763, LOC100289037, LOC100289091, LOC100289230, LOC100289470, LOC100289479, LOC100289568, LOC100418768, LOC100418885, LOC100418888, LOC100418959, LOC100418965, LOC100419016, LOC100419045, LOC100419046, LOC100419058, LOC100419073, LOC100419293, LOC100419318, LOC100419319, LOC100419356, LOC100419503, LOC100419512, LOC100419515,
LOC100419553, LOC100419572, LOC100419615, LOC100419624, LOC100419668, LOC100419693, LOC100419700, LOC100419713, LOC100419739, LOC100419741, LOC100419762, LOC100419774, LOC100419775, LOC100419812, LOC100419839, LOC100419847, LOC100419851, LOC100419859, LOC100419894, LOC100419912, LOC100419928, LOC100419960, LOC100420008, LOC100420011, LOC100420020,
LOC100420053, LOC100420057, LOC100420066, LOC100420096, LOC100420119, LOC100420127, LOC100420186, LOC100420214, LOC100420226, LOC100420228, LOC100420298, LOC100420320, LOC100420321, LOC100420347, LOC100420403, LOC100420423, LOC100420430, LOC100420531, LOC100420540, LOC100420576, LOC100420642, LOC100420647, LOC100420658, LOC100420680, LOC100420683,
LOC100420746, LOC100420765, LOC100420775, LOC100420790, LOC100420800, LOC100420801, LOC100420803, LOC100420839, LOC100420845, LOC100420879, LOC100420880, LOC100420899, LOC100420930, LOC100420944, LOC100420981, LOC100420983, LOC100421009, LOC100421087, LOC100421093, LOC100421094, LOC100421100, LOC100421116, LOC100421122, LOC100421165, LOC100421173,
LOC100421202, LOC100421257, LOC100421259, LOC100421273, LOC100421330, LOC100421336, LOC100421347, LOC100421364, LOC100421385, LOC100421386, LOC100421400, LOC100421468, LOC100421513, LOC100421527, LOC100421558, LOC100421622, LOC100421646, LOC100421674, LOC100421684, LOC100421751, LOC100421775, LOC100421787, LOC100421842, LOC100421868, LOC100421870,
LOC100421985, LOC100422013, LOC100422020, LOC100422024, LOC100422053, LOC100422188, LOC100422189, LOC100422190, LOC100422204, LOC100422225, LOC100422263, LOC100422287, LOC100422300, LOC100422334, LOC100422398, LOC100422399, LOC100422513, LOC100422519, LOC100422526, LOC100422528, LOC100422529, LOC100422548, LOC100422549, LOC100422614, LOC100422622,
LOC100422639, LOC100422641, LOC100500719, LOC100505774, LOC100505942, LOC100505985, LOC100506235, LOC100506271, LOC100506274, LOC100506405, LOC100506444, LOC100506474, LOC100506551, LOC100506869, LOC100506911, LOC100506937, LOC100507053, LOC100507250, LOC100507384, LOC100507562, LOC100508046, LOC100533628, LOC100533629, LOC100533634, LOC100533653,
LOC100533667, LOC100533669, LOC100533670, LOC100533852, LOC100533997, LOC100631243, LOC100652758, LOC100652833, LOC100652967, LOC100996361, LOC100996385, LOC100996437, LOC100996660, LOC100996696, LOC101060000, LOC101060067, LOC101060199, LOC101926907, LOC101926964, LOC101927018, LOC101927040, LOC101927089, LOC101927093, LOC101927131, LOC101927141,
LOC101927143, LOC101927164, LOC101927188, LOC101927237, LOC101927253, LOC101927259, LOC101927269, LOC101927344, LOC101927377, LOC101927410, LOC101927413, LOC101927434, LOC101927468, LOC101927495, LOC101927511, LOC101927551, LOC101927557, LOC101927572, LOC101927575, LOC101927588, LOC101927605, LOC101927608, LOC101927609, LOC101927657, LOC101927661,
LOC101927687, LOC101927702, LOC101927708, LOC101927727, LOC101927769, LOC101927793, LOC101927798, LOC101927822, LOC101927825, LOC101927839, LOC101927847, LOC101927879, LOC101927896, LOC101927914, LOC101927948, LOC101927993, LOC101928008, LOC101928014, LOC101928053, LOC101928087, LOC101928093, LOC101928107, LOC101928188, LOC101928196, LOC101928230,
LOC101928253, LOC101928266, LOC101928295, LOC101928335, LOC101928389, LOC101928401, LOC101928450, LOC101928495, LOC101928499, LOC101928525, LOC101928532, LOC101928565, LOC101928596, LOC101928627, LOC101928628, LOC101928733, LOC101928782, LOC101928796, LOC101928855, LOC101928881, LOC101928893, LOC101928894, LOC101928924, LOC101928937, LOC101928952,
LOC101928965, LOC101928994, LOC101929053, LOC101929073, LOC101929104, LOC101929106, LOC101929130, LOC101929227, LOC101929269, LOC101929270, LOC101929297, LOC101929305, LOC101929308, LOC101929372, LOC101929408, LOC101929413, LOC101929470, LOC101929473, LOC101929488, LOC101929494, LOC101929536, LOC101929538, LOC101929566, LOC101929609, LOC101929657,
LOC101929698, LOC101929718, LOC101930028, LOC101930100, LOC101930276, LOC102467226, LOC102546299, LOC102606466, LOC102723305, LOC102723323, LOC102723324, LOC102723335, LOC102723364, LOC102723413, LOC102723536, LOC102723544, LOC102723566, LOC102723670, LOC102723690, LOC102723701, LOC102723786, LOC102723831, LOC102723834, LOC102723878, LOC102723896,
LOC102723971, LOC102724019, LOC102724023, LOC102724087, LOC102724159, LOC102724178, LOC102724323, LOC102724434, LOC102724446, LOC102724452, LOC102724479, LOC102724551, LOC102724637, LOC102724684, LOC102724700, LOC102724710, LOC102724768, LOC102724877, LOC102724929, LOC103344931, LOC105274304, LOC105369147, LOC105369165, LOC105369167, LOC105369187,
LOC105369306, LOC105369308, LOC105369329, LOC105369515, LOC105369558, LOC105369595, LOC105369728, LOC105369736, LOC105369885, LOC105369908, LOC105369911, LOC105369995, LOC105370024, LOC105370047, LOC105370061, LOC105370103, LOC105370109, LOC105370169, LOC105370185, LOC105370349, LOC105370409, LOC105370455, LOC105370460, LOC105370489, LOC105370532,
LOC105370600, LOC105370654, LOC105370670, LOC105370764, LOC105370769, LOC105370777, LOC105370787, LOC105370791, LOC105370792, LOC105370802, LOC105370829, LOC105370887, LOC105370906, LOC105370921, LOC105370941, LOC105370947, LOC105370954, LOC105370969, LOC105370993, LOC105371006, LOC105371009, LOC105371022, LOC105371046, LOC105371062, LOC105371083,
LOC105371129, LOC105371143, LOC105371200, LOC105371240, LOC105371279, LOC105371335, LOC105371401, LOC105371430, LOC105371508, LOC105371559, LOC105371574, LOC105371597, LOC105371757, LOC105371773, LOC105371824, LOC105371856, LOC105371899, LOC105371956, LOC105371993, LOC105372058, LOC105372061, LOC105372066, LOC105372068, LOC105372107, LOC105372126,
LOC105372132, LOC105372143, LOC105372146, LOC105372155, LOC105372165, LOC105372187, LOC105372209, LOC105372244, LOC105372253, LOC105372266, LOC105372295, LOC105372316, LOC105372321, LOC105372424, LOC105372430, LOC105372435, LOC105372441, LOC105372480, LOC105372558, LOC105372703, LOC105372705, LOC105372710, LOC105372725, LOC105372747, LOC105372969,
LOC105372988, LOC105372990, LOC105373220, LOC105373223, LOC105373277, LOC105373346, LOC105373352, LOC105373411, LOC105373418, LOC105373440, LOC105373496, LOC105373525, LOC105373757, LOC105373876, LOC105373888, LOC105373953, LOC105373974, LOC105374041, LOC105374042, LOC105374088, LOC105374171, LOC105374235, LOC105374308, LOC105374328, LOC105374409,
LOC105374428, LOC105374461, LOC105374524, LOC105374642, LOC105374645, LOC105374655, LOC105374768, LOC105374769, LOC105374796, LOC105374901, LOC105374943, LOC105374971, LOC105374989, LOC105375050, LOC105375070, LOC105375115, LOC105375166, LOC105375224, LOC105375268, LOC105375303, LOC105375341, LOC105375342, LOC105375358, LOC105375366, LOC105375448,
LOC105375483, LOC105375484, LOC105375523, LOC105375610, LOC105375614, LOC105375623, LOC105375635, LOC105375638, LOC105375743, LOC105375750, LOC105375781, LOC105375814, LOC105375826, LOC105375844, LOC105375851, LOC105375861, LOC105375875, LOC105375878, LOC105375888, LOC105375903, LOC105375924, LOC105375971, LOC105375976, LOC105375977, LOC105375992,
LOC105376034, LOC105376060, LOC105376219, LOC105376292, LOC105376350, LOC105376429, LOC105376588, LOC105376654, LOC105376713, LOC105376805, LOC105376892, LOC105376944, LOC105377043, LOC105377134, LOC105377155, LOC105377203, LOC105377205, LOC105377261, LOC105377329, LOC105377366, LOC105377438, LOC105377489, LOC105377543, LOC105377603, LOC105377730,
LOC105377858, LOC105377862, LOC105378044, LOC105378066, LOC105378209, LOC105378289, LOC105378305, LOC105378311, LOC105378333, LOC105378482, LOC105378798, LOC105378933, LOC105379030, LOC105379051, LOC105379100, LOC105379109, LOC105379178, LOC105379230, LOC105379311, LOC105379340, LOC105379342, LOC105379350, LOC105379388, LOC105379699, LOC105379829,
LOC107983981, LOC107984010, LOC107984098, LOC107984195, LOC107984365, LOC107984367, LOC107984399, LOC107984588, LOC107984643, LOC107984784, LOC107984827, LOC107984851, LOC107984918, LOC107984948, LOC107984970, LOC107985020, LOC107985101, LOC107985122, LOC107985126, LOC107985222, LOC107985380, LOC107985433, LOC107985453, LOC107985532, LOC107985535,
LOC107985579, LOC107985643, LOC107985645, LOC107985659, LOC107985688, LOC107985792, LOC107986163, LOC107986178, LOC107986208, LOC107986237, LOC107986277, LOC107986337, LOC107986375, LOC107986400, LOC107986448, LOC107986453, LOC107986494, LOC107986749, LOC107986768, LOC107986822, LOC107986837, LOC107986951, LOC107987014, LOC110467521, LOC110467522,
LOC112267969, LOC112267977, LOC112267992, LOC112268018, LOC112268032, LOC112268136, LOC112268173, LOC112268176, LOC112268198, LOC112268270, LOC112268276, LOC112268411, LOC112268475, LOC115308161, LOC117779438, LOC119746555, LOC121627959, LOC122394732, LOC122455340, LOC122526780, LOC124900174, LOC124900179, LOC124900181, LOC124900182, LOC124900183,
LOC124900185, LOC124900186, LOC124900187, LOC124900188, LOC124900192, LOC124900193, LOC124900198, LOC124900200, LOC124900202, LOC124900204, LOC124900205, LOC124900207, LOC124900209, LOC124900212, LOC124900217, LOC124900219, LOC124900222, LOC124900223, LOC124900224, LOC124900226, LOC124900227, LOC124900228, LOC124900229, LOC124900235, LOC124900237,
LOC124900238, LOC124900239, LOC124900240, LOC124900241, LOC124900242, LOC124900245, LOC124900246, LOC124900256, LOC124900260, LOC124900261, LOC124900262, LOC124900264, LOC124900265, LOC124900267, LOC124900268, LOC124900270, LOC124900271, LOC124900275, LOC124900277, LOC124900283, LOC124900285, LOC124900291, LOC124900293, LOC124900296, LOC124900298,
LOC124900299, LOC124900300, LOC124900304, LOC124900305, LOC124900306, LOC124900307, LOC124900311, LOC124900313, LOC124900314, LOC124900315, LOC124900316, LOC124900320, LOC124900322, LOC124900323, LOC124900324, LOC124900325, LOC124900326, LOC124900327, LOC124900329, LOC124900330, LOC124900332, LOC124900339, LOC124900344, LOC124900346, LOC124900348,
LOC124900349, LOC124900351, LOC124900352, LOC124900353, LOC124900354, LOC124900356, LOC124900361, LOC124900364, LOC124900366, LOC124900367, LOC124900369, LOC124900370, LOC124900371, LOC124900372, LOC124900375, LOC124900376, LOC124900378, LOC124900379, LOC124900380, LOC124900381, LOC124900382, LOC124900394, LOC124900397, LOC124900398, LOC124900399,
LOC124900400, LOC124900402, LOC124900406, LOC124900407, LOC124900409, LOC124900410, LOC124900414, LOC124900419, LOC124900421, LOC124900422, LOC124900425, LOC124900426, LOC124900428, LOC124900430, LOC124900432, LOC124900433, LOC124900434, LOC124900436, LOC124900437, LOC124900438, LOC124900439, LOC124900440, LOC124900441, LOC124900443, LOC124900444,
LOC124900447, LOC124900449, LOC124900450, LOC124900452, LOC124900453, LOC124900454, LOC124900455, LOC124900457, LOC124900460, LOC124900461, LOC124900462, LOC124900463, LOC124900464, LOC124900469, LOC124900471, LOC124900472, LOC124900473, LOC124900476, LOC124900481, LOC124900493, LOC124900494, LOC124900498, LOC124900500, LOC124900503, LOC124900504,
LOC124900505, LOC124900516, LOC124900519, LOC124900520, LOC124900521, LOC124900522, LOC124900527, LOC124900529, LOC124900530, LOC124900532, LOC124900534, LOC124900537, LOC124900539, LOC124900540, LOC124900541, LOC124900542, LOC124900551, LOC124900552, LOC124900553, LOC124900555, LOC124900556, LOC124900557, LOC124900559, LOC124900560, LOC124900561,
LOC124900562, LOC124900563, LOC124900609, LOC124900637, LOC124900638, LOC124900775, LOC124900824, LOC124900838, LOC124900883, LOC124900886, LOC124900890, LOC124900891, LOC124900916, LOC124900922, LOC124901020, LOC124901048, LOC124901051, LOC124901122, LOC124901165, LOC124901189, LOC124901196, LOC124901197, LOC124901221, LOC124901355, LOC124901405,
LOC124901409, LOC124901449, LOC124901507, LOC124901509, LOC124901525, LOC124901526, LOC124901527, LOC124901528, LOC124901582, LOC124901604, LOC124901619, LOC124901827, LOC124901856, LOC124901858, LOC124901859, LOC124901990, LOC124902013, LOC124902045, LOC124902062, LOC124902076, LOC124902078, LOC124902081, LOC124902096, LOC124902100, LOC124902101,
LOC124902105, LOC124902108, LOC124902178, LOC124902280, LOC124902324, LOC124902333, LOC124902439, LOC124902453, LOC124902477, LOC124902537, LOC124902568, LOC124902571, LOC124902573, LOC124902595, LOC124902623, LOC124902629, LOC124902723, LOC124902727, LOC124902752, LOC124902769, LOC124902803, LOC124902815, LOC124902824, LOC124902825, LOC124902826,
LOC124902827, LOC124902847, LOC124902860, LOC124902888, LOC124902904, LOC124902923, LOC124902940, LOC124902964, LOC124902995, LOC124903026, LOC124903031, LOC124903037, LOC124903074, LOC124903094, LOC124903098, LOC124903099, LOC124903101, LOC124903233, LOC124903372, LOC124903387, LOC124903398, LOC124903416, LOC124903420, LOC124903422, LOC124903423,
LOC124903523, LOC124903567, LOC124903574, LOC124903587, LOC124903590, LOC124903592, LOC124903615, LOC124903619, LOC124903629, LOC124903639, LOC124903667, LOC124903670, LOC124903750, LOC124903770, LOC124903852, LOC124903931, LOC124903956, LOC124904039, LOC124904048, LOC124904116, LOC124904117, LOC124904137, LOC124904140, LOC124904151, LOC124904154,
LOC124904242, LOC124904332, LOC124904362, LOC124904380, LOC124904382, LOC124904403, LOC124904411, LOC124904434, LOC124904441, LOC124904478, LOC124904498, LOC124904522, LOC124904535, LOC124904542, LOC124904544, LOC124904546, LOC124904553, LOC124904580, LOC124904582, LOC124904585, LOC124904613, LOC124904631, LOC124904640, LOC124904642, LOC124904669,
LOC124904671, LOC124904686, LOC124904687, LOC124904695, LOC124904710, LOC124904721, LOC124904769, LOC124904778, LOC124904795, LOC124904802, LOC124904809, LOC124904812, LOC124904863, LOC124904880, LOC124904882, LOC124904890, LOC124904917, LOC124904972, LOC124904974, LOC124904975, LOC124904984, LOC124905012, LOC124905013, LOC124905065, LOC124905067,
LOC124905068, LOC124905069, LOC124905092, LOC124905119, LOC124905134, LOC124905166, LOC124905169, LOC124905170, LOC124905176, LOC124905258, LOC124905268, LOC124905269, LOC124905271, LOC124905290, LOC124905293, LOC124905594, LOC124905716, LOC124905951, LOC124906002, LOC124906013, LOC124906140, LOC124906141, LOC124906142, LOC124906143, LOC124906145,
LOC124906146, LOC124906148, LOC124906194, LOC124906209, LOC124906280, LOC124906339, LOC124906340, LOC124906343, LOC124906345, LOC124906346, LOC124906348, LOC124906350, LOC124906377, LOC124906379, LOC124906380, LOC124906382, LOC124906551, LOC124906685, LOC124906712, LOC124906892, LOC124907725, LOC124907748, LOC124907760, LOC124907878, LOC124907880,
LOC124907890, LOC124907913, LOC124907978, LOC124907998, LOC124908058, LOC124908064, LOC124909376, LOC124909383, LOC124909425, LOC124909496, LOC127814295, LOC133332, LOC153910, LOC154449, LOC158434, LOC283038, LOC283299, LOC283683, LOC284788, LOC284798, LOC285638, LOC285804, LOC286083, LOC286177, LOC339298,
LOC339685, LOC339966, LOC340512, LOC345471, LOC347097, LOC359819, LOC375196, LOC388248, LOC388282, LOC389199, LOC389602, LOC390282, LOC390332, LOC391092, LOC391674, LOC391711, LOC391713, LOC391741, LOC391798, LOC392145, LOC392266, LOC392436, LOC392555, LOC392787, LOC400026,
LOC400036, LOC400622, LOC400627, LOC400748, LOC401442, LOC401913, LOC401957, LOC403312, LOC441239, LOC441887, LOC442427, LOC442497, LOC613206, LOC642474, LOC643014, LOC643307, LOC643348, LOC643381, LOC644169, LOC644456, LOC644909, LOC645188, LOC645266, LOC645482, LOC645967,
LOC646012, LOC646112, LOC646548, LOC646665, LOC646804, LOC646870, LOC647132, LOC651644, LOC729654, LOC729707, LOC729732, LOC729998, LOC730098, LOC730338, LOC730668, LOC780529, LOC791091, LOC93429, LOC93463, LOH12CR2, LOHAN2, LOLI1, LONP1, LONP2, LONRF1,
LONRF2, LONRF3, LORICRIN, LOX, LOXHD1, LOXL1, LOXL1-AS1, LOXL2, LOXL2-AS1, LOXL3, LOXL4, LPA, LPAL2, LPAR1, LPAR2, LPAR3, LPAR4, LPAR5, LPAR6, LPCAT1, LPCAT2, LPCAT2BP, LPCAT3, LPCAT4, LPGAT1,
LPGAT1-AS1, LPIN1, LPIN2, LPIN3, LPL, LPO, LPP, LPP-AS2, LPXN, LRAT, LRATD1, LRATD2, LRBA, LRBA-AS1, LRCH1, LRCH3, LRCH4, LRCOL1, LRFN1, LRFN2, LRFN3, LRFN4, LRFN5, LRG1, LRGUK,
LRIF1, LRIG1, LRIG2, LRIG2-DT, LRIG3, LRIG3-DT, LRIT1, LRIT3, LRMDA, LRP1, LRP1-AS, LRP10, LRP11, LRP11-AS1, LRP12, LRP1B, LRP2, LRP2BP, LRP3, LRP4, LRP4-AS1, LRP5, LRP5L, LRP6, LRP8,
LRPAP1, LRPPRC, LRR1, LRRC1, LRRC1-DT, LRRC10, LRRC10B, LRRC14, LRRC14B, LRRC15, LRRC17, LRRC18, LRRC19, LRRC2, LRRC2-AS1, LRRC20, LRRC23, LRRC24, LRRC25, LRRC26, LRRC27, LRRC28, LRRC3, LRRC3-DT, LRRC30,
LRRC31, LRRC32, LRRC32-AS1, LRRC34, LRRC34P2, LRRC36, LRRC37A11P, LRRC37A14P, LRRC37A16P, LRRC37A17P, LRRC37A3, LRRC37A5P, LRRC37A6P, LRRC37A7P, LRRC37B, LRRC38, LRRC39, LRRC3B, LRRC4, LRRC40, LRRC41, LRRC42, LRRC43, LRRC45, LRRC46,
LRRC47, LRRC49, LRRC4B, LRRC4C, LRRC51, LRRC52, LRRC52-AS1, LRRC55, LRRC56, LRRC57, LRRC58, LRRC59, LRRC61, LRRC63, LRRC69, LRRC7, LRRC7-AS1, LRRC70, LRRC71, LRRC72, LRRC73, LRRC74B, LRRC75A, LRRC75B, LRRC77P,
LRRC78P, LRRC8A, LRRC8B, LRRC8C, LRRC8C-DT, LRRC8D, LRRC8E, LRRC9, LRRCC1, LRRD1, LRRFIP1, LRRFIP2, LRRIQ1, LRRIQ3, LRRK1, LRRK2, LRRN1, LRRN2, LRRN4, LRRN4CL, LRRTM2, LRRTM3, LRRTM4, LRRTM4-AS1, LRSAM1,
LRTM1, LRTM2, LRTM3, LRWD1, LSAMP, LSAMP-AS1, LSG1, LSM1, LSM10, LSM11, LSM12, LSM14A, LSM14B, LSM1P2, LSM2, LSM3, LSM4, LSM5, LSM6, LSM7, LSM8, LSMEM1, LSMEM2, LSP1, LSP1P1,
LSP1P2, LSR, LSS, LST1, LTA, LTA4H, LTAP1, LTB, LTB4R, LTB4R2, LTBP1, LTBP2, LTBP3, LTBP4, LTBR, LTC4S, LTF, LTK, LTN1, LTO1, LTO1P1, LTV1, LUADT1, LUARIS, LUC7L,
LUC7L2, LUC7L3, LUCAT1, LUM, LURAP1, LURAP1L, LURAP1L-AS1, LUZP1, LUZP2, LUZP4P1, LUZP6, LVRN, LXN, LY6D, LY6E, LY6G5B, LY6G5C, LY6G6D, LY6H, LY6K, LY6L, LY6S-AS1, LY75, LY75-CD302, LY86,
LY86-AS1, LY9, LY96, LYAR, LYG1, LYG2, LYL1, LYLDT1, LYN, LYNX1, LYPD1, LYPD3, LYPD4, LYPD5, LYPD6, LYPD6B, LYPD8, LYPLA1, LYPLA2, LYPLAL1, LYPLAL1-DT, LYRM1, LYRM2, LYRM4, LYRM7,
LYRM9, LYSET, LYSMD1, LYSMD2, LYSMD3, LYSMD4, LYST, LYST-AS1, LYVE1, LYZ, LYZL2, LYZL4, LYZL6, LZIC, LZTFL1, LZTR1, LZTS1, LZTS2, LZTS3, M1AP, M6PR, MAB21L1, MAB21L2, MAB21L3, MAB21L4,
MACC1, MACC1-AS1, MACC1-OT1, MACF1, MACIR, MACO1, MACROD1, MACROD2, MACROD2-AS1, MACROD2-IT1, MACROH2A1, MACROH2A2, MAD1L1, MAD2L1, MAD2L1BP, MAD2L2, MADCAM1, MADD, MADD-AS1, MAEA, MAEL, MAF, MAF1, MAFA, MAFB,
MAFF, MAFG, MAFG-AS1, MAFK, MAFTRR, MAG, MAGEA10, MAGEA12, MAGEA4, MAGEA4-AS1, MAGEA8, MAGEB10, MAGEB17, MAGEB18, MAGEB2, MAGEB4, MAGEB5, MAGEB6, MAGEB6B, MAGEC1, MAGEC3, MAGED1, MAGED2, MAGEE1, MAGEF1,
MAGEH1, MAGI1, MAGI1-IT1, MAGI2, MAGI2-AS2, MAGI2-AS3, MAGI3, MAGIX, MAGOH, MAGOH-DT, MAGOHB, MAGT1, MAHAC, MAIP1, MAJIN, MAK, MAK16, MAL, MAL2, MALAT1, MALL, MALRD1, MALRD1-AS1, MALSU1, MALT1,
MALT1-AS1, MAMDC2, MAMDC2-AS1, MAMDC4, MAML1, MAML2, MAML3, MAMLD1, MAMSTR, MAN1A1, MAN1A2, MAN1B1, MAN1B1-DT, MAN1C1, MAN2A1, MAN2A2, MAN2B1, MAN2B2, MAN2C1, MANBA, MANBAL, MANCR, MANEA, MANEA-DT, MANEAL,
MANEALP1, MANF, MANSC1, MANSC4, MAOA, MAOB, MAP10, MAP1A, MAP1B, MAP1LC3A, MAP1LC3B, MAP1LC3B2, MAP1LC3C, MAP1S, MAP2, MAP2K1, MAP2K2, MAP2K3, MAP2K4, MAP2K4P1, MAP2K5, MAP2K5-DT, MAP2K6, MAP2K7, MAP3K1,
MAP3K10, MAP3K11, MAP3K12, MAP3K13, MAP3K14, MAP3K15, MAP3K19, MAP3K2, MAP3K2-DT, MAP3K20, MAP3K20-AS1, MAP3K21, MAP3K3, MAP3K4, MAP3K4-AS1, MAP3K5, MAP3K5-AS1, MAP3K6, MAP3K7, MAP3K7CL, MAP3K8, MAP3K9, MAP3K9-DT, MAP4, MAP4K1,
MAP4K1-AS1, MAP4K2, MAP4K3, MAP4K3-DT, MAP4K4, MAP4K5, MAP6, MAP6D1, MAP7, MAP7-AS1, MAP7D1, MAP7D2, MAP7D3, MAP9, MAPDA, MAPK1, MAPK10, MAPK11, MAPK12, MAPK13, MAPK14, MAPK15, MAPK1IP1L, MAPK3, MAPK4,
MAPK6, MAPK6-DT, MAPK7, MAPK8, MAPK8IP1, MAPK8IP1P1, MAPK8IP2, MAPK8IP3, MAPK8IP3-AS1, MAPK9, MAPK9-DT, MAPKAP1, MAPKAPK2, MAPKAPK3, MAPKAPK5, MAPKAPK5-AS1, MAPKBP1, MAPRE1, MAPRE2, MAPRE3, MAPRE3-AS1, MAPT, MAPT-IT1, MARCHF1, MARCHF10,
MARCHF10-AS1, MARCHF10-DT, MARCHF11, MARCHF11-AS1, MARCHF2, MARCHF3, MARCHF4, MARCHF5, MARCHF6, MARCHF6-DT, MARCHF7, MARCHF8, MARCHF9, MARCKS, MARCKSL1, MARCO, MARCOL, MARF1, MARK1, MARK2, MARK2P10, MARK2P12, MARK2P13, MARK2P19, MARK2P5,
MARK3, MARK4, MARS1, MARS2, MARVELD1, MARVELD2, MARVELD3, MAS1, MAS1L, MAS1LP1, MASCRNA, MASP1, MASP2, MAST1, MAST2, MAST3, MAST4, MASTL, MAT1A, MAT2A, MAT2B, MATCAP1, MATCAP2, MATK, MATN1,
MATN1-AS1, MATN2, MATN3, MATN4, MATR3, MAU2, MAVS, MAX, MAX-AS1, MAZ, MB, MB21D2, MBD1, MBD2, MBD3, MBD3L1, MBD4, MBD5, MBD6, MBIP, MBL1P, MBL2, MBLAC1, MBLAC2, MBNL1,
MBNL1-AS1, MBNL2, MBNL3, MBOAT1, MBOAT2, MBOAT4, MBOAT7, MBP, MBTD1, MBTPS1, MBTPS2, MC1R, MC3R, MC5R, MCAM, MCAT, MCC, MCCC1, MCCC2, MCCD1, MCCD1P1, MCEE, MCF2, MCF2L, MCF2L2,
MCF2L2P1, MCFD2, MCFD2-AS1, MCHR1, MCHR2-AS1, MCIDAS, MCL1, MCM10, MCM2, MCM3, MCM3AP, MCM3AP-AS1, MCM4, MCM5, MCM6, MCM7, MCM8, MCM8-AS1, MCM9, MCMBP, MCMDC2, MCOLN1, MCOLN2, MCOLN3, MCPH1,
MCPH1-DT, MCRIP1, MCRIP2, MCRS1, MCTP1, MCTP2, MCTS1, MCTS2, MCU, MCUB, MCUR1, MCUR1-AS1, MDC1, MDC1-AS1, MDFI, MDFIC, MDFIC2, MDGA1, MDGA2, MDH1, MDH1B, MDH2, MDK, MDM2, MDM4,
MDN1, MDP1, MDS2, ME1, ME2, ME3, MEA1, MEAF6, MEAK7, MECOM, MECOM-AS1, MECP2, MECR, MED1, MED10, MED11, MED12, MED12L, MED13, MED13L, MED14, MED15, MED15P5, MED15P6, MED15P9,
MED16, MED17, MED18, MED19, MED20, MED21, MED22, MED23, MED24, MED25, MED26, MED27, MED28, MED28-DT, MED29, MED30, MED31, MED4, MED4-AS1, MED6, MED7, MED8, MED9, MEDAG, MEF2A,
MEF2C, MEF2C-AS1, MEF2C-AS2, MEF2D, MEFV, MEG3, MEGF10, MEGF11, MEGF6, MEGF8, MEGF9, MEI1, MEIG1, MEIKIN, MEIOB, MEIOC, MEIOSIN, MEIS1, MEIS1-AS2, MEIS2, MEIS3, MEIS3P2, MELK, MELTF, MELTF-AS1,
MEMO1, MEMO1P4, MEN1, MEOX1, MEP1A, MEP1B, MEPCE, MEPE, MERTK, MESD, MESP1, MESP2, MEST, MESTIT1, MET, METAP1, METAP1D, METAP2, Metazoa_SRP, METRN, METRNL, METTL1, METTL13, METTL14, METTL14-DT,
METTL15, METTL16, METTL17, METTL18, METTL21A, METTL22, METTL23, METTL24, METTL25, METTL25B, METTL26, METTL27, METTL2A, METTL2B, METTL3, METTL4, METTL5, METTL5P1, METTL5P2, METTL6, METTL8, METTL9, MEX3A, MEX3B, MEX3C,
MEX3D, MFAP1, MFAP3, MFAP4, MFAP5, MFF, MFF-DT, MFGE8, MFHAS1, MFN1, MFN2, MFNG, MFSD1, MFSD11, MFSD12, MFSD2A, MFSD2B, MFSD6, MFSD6L, MFSD8, MGA, MGAM, MGAM2, MGARP, MGAT1,
MGAT2, MGAT3, MGAT4A, MGAT4B, MGAT4C, MGAT4D, MGAT4EP, MGAT5, MGAT5B, MGC16275, MGLL, MGME1, MGMT, MGP, MGRN1, MGST1, MGST2, MGST3, MHENCR, MIA, MIA2, MIA2-AS1, MIA3, MIAT, MIATNB,
MIB1, MIB2, MICA, MICA-AS1, MICAL1, MICAL2, MICAL3, MICALL1, MICALL2, MICB, MICF, MICOS10, MICOS10-DT, MICOS13, MICU1, MICU2, MICU3, MID1, MID1IP1, MID2, MIDEAS, MIDEAS-AS1, MIDN, MIEF1, MIEF2

Factor: FOXA1 (forkhead box A1)
